Organism: Homo sapiens
Source: CellMarker 2.0
Tissue: Brain
Condition: Neuroblastoma

Marker genes (2):
- CD276 (CD276 molecule): reported as B7-H3; experiment (PMID 33452207)
- GD2: experiment (PMID 33452207)

Cell type: Cancer cell, Brain, Neuroblastoma
Cell Ontology: CL:0001064
Papers: Identification of neuroblastoma cell lines with uncommon TAZ +/mesenchymal stromal cell phenotype with strong suppressive activity on natural killer cells. Journal for immunotherapy of cancer 2021 (PMID 33452207)
